Organism: Rattus norvegicus
Source: Gene Ontology annotations
Aspect: biological process
Evidence codes: IBA biological aspect of ancestor; IMP mutant phenotype; ISO sequence orthology

Genes annotated directly (2):
- Fmr1 (fragile X messenger ribonucleoprotein 1): involved in, IMP PMID:36536454
- Begain (brain-enriched guanylate kinase-associated): acts upstream of or within, ISO | involved in, IBA

GO term: evoked excitatory postsynaptic potential
A process that leads to a temporary increase in postsynaptic potential due to the flow of positively charged ions into the postsynaptic cell induced by the evoked release of many vesicles of excitatory neurotransmitter at the synapse.
Identifier: GO:0098817
Parent terms: is a excitatory postsynaptic potential
